GO term: NuA4 histone acetyltransferase complex binding
Species: Mus musculus
Database: Gene Ontology annotations
Description: Binding to a NuA4 histone acetyltransferase complex.
Identifier: GO:0062060
Parent terms: is a protein-containing complex binding
Aspect: molecular function
Evidence codes: IEA electronic annotation; ISO sequence orthology

Genes annotated directly (1):
- Mbtd1 (mbt domain containing 1): enables, IEA; ISO
